Phenotype: abnormal nuclear envelope morphology at mitotic nuclear bridge
Species: Schizosaccharomyces pombe
Database: PomBase single-locus phenotype annotations
Description: A physical cellular phenotype observed in the vegetative growth phase of the life cycle in which the size, shape, or structure of the portion of the nuclear envelope enclosing the mitotic nuclear bridge is abnormal. The nuclear bridge is a narrow constricted region of the nucleus that forms around the mitotic spindle during anaphase.
Identifier: FYPO:0007459
Synonyms: abnormal nuclear envelope morphology at mitotic nuclear bridge during vegetative growth
Parent terms: is a abnormal nuclear envelope morphology during mitosis

Genes whose perturbation gives this phenotype (1):
- les1 (nuclear bridge Ish domain protein Les1): les1delta (deletion, microscopy) PMID:32848252
